peroxisome biogenesis disorder 7B
Rattus norvegicus, Rat Genome Database disease ontology annotations

A peroxisomal biogenesis disorder that is characterized by the overlapping phenotypes of neonatal adrenoleukodystrophy and infantile Refsum disease and that has material basis in homozygous or compound heterozygous mutation in the PEX26 gene on chromosome 22q11.21.

Identifier: DOID:0081436
Synonyms: PBD7B
Parent terms: is a autosomal recessive disease; is a peroxisomal biogenesis disorder
Evidence codes: ISO sequence orthology

Genes annotated directly (1):
- Pex26 (peroxisomal biogenesis factor 26): ISO from OMIM; ISO from ClinVar PMID:12851857
